positive regulation of hematopoietic stem cell proliferation
Mus musculus, Gene Ontology annotations

Any process that activates or increases the frequency, rate or extent of hematopoietic stem cell proliferation.

Identifier: GO:1902035
Synonyms: positive regulation of hemopoietic stem cell proliferation; up regulation of hematopoietic stem cell proliferation; up regulation of hemopoietic stem cell proliferation; up-regulation of hematopoietic stem cell proliferation; up-regulation of hemopoietic stem cell proliferation; upregulation of hematopoietic stem cell proliferation
Parent terms: is a regulation of hematopoietic stem cell proliferation; is a positive regulation of stem cell proliferation
Regulates: positively regulates hematopoietic stem cell proliferation
Aspect: biological process
Evidence codes: IBA biological aspect of ancestor; IDA direct assay; IEA electronic annotation; IMP mutant phenotype; ISO sequence orthology

Genes annotated directly (7):
- Kat7 (K(lysine) acetyltransferase 7): involved in, IDA PMID:31827282; IEA; ISO
- Pdcd2 (programmed cell death 2): involved in, ISO
- Kitl (kit ligand): acts upstream of or within, IDA PMID:21540074
- N4bp2l2 (NEDD4 binding protein 2-like 2): involved in, IEA; ISO
- Cxcl1 (C-X-C motif chemokine ligand 1): involved in, IDA PMID:10725737
- Thpo (thrombopoietin): acts upstream of or within, ISO PMID:21540074 | involved in, IBA
- Atxn1l (ataxin 1-like): acts upstream of or within, IMP PMID:23555280
